Transcription factor: ASCL1 (achaete-scute family bHLH transcription factor 1)
Species: Homo sapiens
Database: ChEA3 tissue library, lung
Content: genes co-expressed with the factor in samples of this tissue

Co-expressed genes (300):
DDC, TAGLN3, ADCY1, TCEAL5, SEC11C, TMEM179, NOL4, KCNMB2, GRIK3, ST8SIA3, NKX2-2, CLVS2, SYT4, KCNH8, GRP, ELAVL4, ISL1, NKAIN2, RET, ST18, BEX1, GRM8, ENO2, FAM163B, MAGEC1,
TGIF2LX, PEX5L, INSM1, TCEAL2, TTBK1, ASXL3, AKAIN1, CAMK2N2, TMEM207, MAPK4, SOX1, TUBA1A, VN1R11P, ELAVL3, SH3GL2, SYT1, SLC36A4, UGT2A2, DLL3, FGF21, CRMP1, INA, PROX1, SCGN, SCN3A,
DLX1, GHRH, AC138647.1, ZIC3, CACNG5, STXBP5L, STMN1, SLC35D3, CLSTN2, ACTL6B, CBLN1, ADCYAP1, HMGN2, CNTNAP5, SCG3, RP3-422G23.4, NEUROG3, VWA5B2, COL22A1, LINGO2, DNAJC6, CBFA2T2, GPR6, MEST, CCP110,
STMN2, HOXD10, PSIP1, DTX1, TMEM151B, KCNH3, BMP8B, GCK, ST8SIA5, KRTAP5-3, GSTM3P1, RP11-385J1.3, STMN3, DCX, DUSP26, LRFN5, MAGEB1, FXYD6, SEZ6L, NSG2, CDKN2C, RNF182, HPCAL4, UNC13A, RIMBP2,
PKD2L1, AC138969.4, MYCL, UNC79, BSN, HES6, MAPT, BARX1, TRIM67, SPHKAP, OXCT2, RP11-655G22.2, SSX2, PRR36, TMEM178B, SLIT1, MARCHF11, MTCL3, TRIM9, CELSR3, VENTXP5, KIF5A, MANEAL, PRPH, AP000322.53,
CH507-396I9.3, MAGEC2, MTMR7, DTNA, CHRM4, KLHL1, RIT2, PTPRN2, NELL1, NXPH1, RP11-419C19.1, KCNK16, DLGAP3, MAST1, DLL1, SV2B, GRIP1, FRAS1, GRIN3A, CELF3, KIF5C, RP11-618I10.1, ADAM22, SBK1, PIANP,
CDK5R2, SYP, PKIB, ATP2B3, FEV, FOXN4, PCDH8, PLEKHG4B, SEPTIN3, SYN1, CCNA1, OR51A9P, TRIM36, EMX1, USP41P, RP11-497H16.8, TENM1, UBTFL3, CASR, KCNK9, GRK1, RBFOX1, RETNLB, TMEM121B, KCNH5,
BTBD17, SHISA7, RP11-718L23.1, RNF183, ATCAY, MYO3A, SNAI1P1, GSE1, SERTM1, KIF1A, PHF8, KCNH7, CCL1, LONRF2, KCNA1, SCN2A, TOX3, SLC13A3, TRIT1, RP3-403A15.5, CDK5R1, TRPC5, TP73, GSX2, ILDR2,
CACNA2D1, GDAP1, RP11-126O22.1, CCNE2, RIMS3, ADD2, HCN3, CTD-2134P3.2, ADGRL1, PAX9, LUZP4, CCDC177, CCDC92B, GRIA2, DBH, SCG2, PPIE, RP11-126O22.5, DPYSL5, POU3F2, PPM1E, SRSF1P1, SCGB1D2, BRSK1, NRXN1,
DOK6, RP11-126O22.2, TMEM132E, ONECUT2, FGF14, PGAP1, CCKBR, CAMK2B, PRUNE2, PKD1, HOXD9, RAD21, KCNC1, PROSER1, MAGEC3, ARHGAP33, UGT2A1, SOWAHA, PCP4, TPD52, TSPEAR, AMBN, LGALS14, ADCY5, SPATA46,
RUNDC3A, ZDHHC22, ZMAT4, BECN2, INPPL1, ABCC8, NEURL1, EPHA7, TXNDC16, TCERG1L, TOPBP1, INSM2, KLHL14, CHGA, PARP1, RAB39A, TMEM132D, MPPED1, PPFIA2, GDI1, SULT4A1, TMEM74, RALGPS1, SSX1, SYN2,
EML5, CHGB, AKIRIN1, RGS7, FBLN7, RP11-126O22.6, RASSF6, CHD7, RPRD1A, OR56A5, CA8, PRL, PAGE2B, RP11-22C8.1, C1QL3, ZIC2, SNAP25, PPP1R2P10, RP11-126O22.7, PGBD5, BHLHE22, ATP2A3, TMEM63C, ILF3, ARHGEF7
